mesenchymal cell development
Macaca mulatta, Gene Ontology annotations

The process aimed at the progression of a mesenchymal cell over time, from initial commitment of the cell to its specific fate, to the fully functional differentiated cell.

Identifier: GO:0014031
Parent terms: is a cell development; part of mesenchymal cell differentiation
Aspect: biological process
Evidence codes: IBA biological aspect of ancestor; IEA electronic annotation

Genes annotated directly (1):
- ABI3BP (ABI family member 3 binding protein): involved in, IBA

Genes annotated directly: involved in, IEA (5):
NOTCH1, FOXC1, HEY2, TBX20, HEYL
